Organism: Caenorhabditis elegans
Source: WormBase anatomy annotations

Genes expressed here (7):
- ztf-6 (Zinc finger protein ztf-6): WBPaper00053268
- inx-12 (Innexin-12): WBPaper00034741
- unc-53 (Adapter protein unc-53;Calponin-homology (CH) domain-containing protein): WBPaper00005353
- ram-5 (ZP domain-containing protein): enriched, WBPaper00065841 | uncertain, WBPaper00004197
- ptr-10 (SSD domain-containing protein): WBPaper00031917 | enriched, WBPaper00065841
- tkr-1 (putative G-protein coupled receptor tkr-1): WBPaper00002318
- unc-129 (BMP-like protein unc-129): WBPaper00003139

Genes expressed here: enriched, WBPaper00065841 (198):
aagr-4, abch-1, abcx-1, abu-12, abu-13, acn-1, acs-3, agmo-1, atf-2, atf-8, B0393.5, B0403.5, bed-3, blmp-1, bus-10, bus-24, C01B10.11, C05D9.4, C06E7.4, C06G1.1, C07E3.10, C08G9.2, C11H1.5, C11H1.9, C15F1.2,
C16B8.2, C18D11.1, C26B9.3, C30G12.4, C34C12.6, C35A11.2, C36B7.5, C49H3.16, C52G5.2, cdh-3, ceh-30, ceh-43, che-14, col-105, col-109, col-111, col-113, col-14, col-154, col-173, col-174, col-177, col-186, col-33, col-34,
col-48, col-61, col-68, col-69, col-89, col-97, cpg-22, cpg-23, cpn-2, cuti-1, cutl-17, cutl-20, cutl-21, cutl-24, cutl-28, cutl-29, cutl-4, cutl-8, cutl-9, daf-6, dbd-14, dbd-15, dbd-5, dbd-7, dbd-8,
dbd-9, dex-1, dhs-16, dhs-5, dpy-13, dpy-31, dyf-4, eat-20, elf-1, F01D5.6, F10D11.6, F18E9.4, F32D8.7, F33A8.7, F33D4.6, F36H1.11, F39D8.3, F44E2.4, F46G11.2, F56B3.2, F56D3.1, F57F5.3, F57G12.2, F58E6.13, F59F5.7,
fshr-1, grd-12, grd-16, grh-1, grl-12, grl-18, H03E18.1, H10E21.4, hhat-1, hil-7, hpo-36, igcm-1, jud-4, K02G10.15, K03H9.3, K12G11.6, let-4, let-653, lgc-21, lgc-27, lin-26, lin-42, lipl-6, lips-3, lips-7,
lips-9, lon-8, lpr-1, lpr-3, lpr-4, lpr-5, lpr-6, ltd-1, M03E7.2, M03F4.6, mab-7, mam-5, mam-8, mboa-1, mlt-8, mlt-9, mltn-13, mua-3, nas-13, nas-7, nhr-25, noah-2, nsy-4, oac-46, paqr-3,
phlp-2, pqn-35, ptr-1, ptr-15, ptr-16, ptr-17, ptr-18, ptr-2, ptr-4, pugs-4, qua-1, R02E4.3, R03H10.2, R05G9R.1, R07E5.4, R08A2.5, R102.11, rig-4, sem-2, spi-1, spp-13, sqt-3, sru-27, suro-1, T06D8.10,
T13C2.2, T16G1.2, T17H7.7, T19A5.3, T19B10.2, txdc-12.1, W02F12.8, W06A11.1, W09G12.10, wrt-6, Y105E8A.13, Y18H1A.9, Y32G9B.1, Y38H6A.5, Y45F10D.14, Y46G5A.29, Y48G8AL.12, Y48G8AL.16, Y53F4B.27, Y54F10AM.6, Y71G12B.25, ZK154.1, ZK84.1

Structure: PDEsoL
Socket of PDE
Identifier: WBbt:0004369
Parent terms: is a posterior lateral left ganglion; is a PDE socket cell; part of postdeirid sensillum left
